Organism: Homo sapiens
Source: Harmonizome dataset DisGeNET Gene-Disease Associations
Set type: disease
Association: gene-disease associations curated from genetic association studies
Measurement: genetic association by data aggregation from genome-wide association and other genetic association studies

Genes (20):
- ADAM28 (ADAM metallopeptidase domain 28)
- CDKN2B (cyclin dependent kinase inhibitor 2B)
- CLOCK (clock circadian regulator)
- COL18A1 (collagen type XVIII alpha 1 chain)
- EIF4A3 (eukaryotic translation initiation factor 4A3)
- GAB1 (GRB2 associated binding protein 1)
- LCMT2 (leucine carboxyl methyltransferase 2)
- LIN28A (lin-28 RNA binding posttranscriptional regulator A)
- MRPL28 (mitochondrial ribosomal protein L28)
- NXT1 (nuclear transport factor 2 like export factor 1)
- PAX6 (paired box 6)
- PROP1 (PROP paired-like homeobox 1)
- RUNX1 (RUNX family transcription factor 1)
- SUB1 (SUB1 regulator of transcription)
- TBX3 (T-box transcription factor 3)
- THOC2 (THO complex subunit 2)
- UCN3 (urocortin 3)
- VDR (vitamin D receptor)
- XDH (xanthine dehydrogenase)
- ZNF148 (zinc finger protein 148)

Gene set: Underdevelopment
Link: https://www.disgenet.org/browser/0/1/0/C0020636
